Organism: Homo sapiens
Source: Enrichr library Rare Diseases AutoRIF ARCHS4 Predictions
Set type: genes associated with a disease
Resource: https://amp.pharm.mssm.edu/geneshot/

Genes (200):
A1CF, ABCB11, ABCB4, ABCG8, ACAA1, ACOT12, ACSL1, ACSM2B, ACSM5, ADH1A, ADH1C, ADH4, ADH6, AFM, AGT, AGXT, AGXT2, AKR1C4, ALB, ALDH4A1, AMBP, AMDHD1, ANG, ANGPTL3, AOX1,
APCS, APOA5, APOC1, APOC2, APOC3, APOC4-APOC2, APOF, APOH, ARG1, ARHGEF10L, ASGR2, ATF5, BAAT, BCL3, BHMT2, C1RL, C2, C3, C3P1, C4A, C4B, C4BPA, C6, C8A, C8B,
C9, CERS2, CES1, CFB, CFH, CFHR2, CFHR3, CFHR4, CFHR5, CP, CPB2, CYP27A1, CYP2C8, CYP2C9, CYP2D6, CYP2E1, CYP4A11, CYP4A22, CYP4F2, CYP4F3, CYP8B1, DNM2, DPYS, EHD1, EPHX1,
F11, F12, F13B, F2, F5, F7, F9, FCN2, FGA, FGB, FGG, FGL1, FMO3, FMO5, FTCD, FURIN, G6PC1, GAA, GAK, GCKR, GJB1, GLYCTK, GRAMD1A, GRINA, GYS2,
H6PD, HAO1, HAO2, HGD, HGFAC, HNF4A, HP, HPD, HPN, HPR, HPX, HSD17B6, ICAM1, INHBC, ISY1-RAB43, ITIH1, ITIH2, ITIH3, ITIH4, KHNYN, KNG1, LPA, LRG1, MAN2B1, MAT1A,
MBL2, MLXIPL, MOGS, MST1, MST1P2, MTND4P20, NFKB2, NINJ1, NR1H4, NR1I2, NUCB1, OGFR, ORM1, ORM2, OTC, PAH, PC, PCK1, PCK2, PLG, PLGLB2, PON1, POR, PROC, PRODH2,
RBP5, RNF19B, RP4-608O15.3, RP5-966M1.6, SAA4, SBNO2, SDS, SEC16B, SELENOP, SEPHS2, SERPINA1, SERPINA3, SERPINA4, SERPINA5, SERPINC1, SERPIND1, SERPINF2, SLC22A1, SLC22A7, SLC25A47, SLC27A2, SLC2A2, SLC38A3, SLC39A14, SLC66A2,
SLCO1B1, SQOR, SRC, ST6GAL1, TAT, TDO2, TF, TFR2, TGOLN2, TMBIM1, TMEM63B, TMPRSS6, TMT1A, TNIP1, TOM1, TRIM25, UGT1A4, UGT2B10, UGT2B4, UGT2B7, UPF1, UROC1, VNN1, VTN, ZC3H12A

Set: Catastrophic antiphospholipid syndrome
